Set: vestibular dysfunction
Species: Homo sapiens
Database: Harmonizome dataset HPO Gene-Disease Associations
Description: An abnormality of the functioning of the vestibular apparatus. (Human Phenotype Ontology, HP_0001751)
Link: http://compbio.charite.de/hpoweb/showterm?id=HP:0001751
Set type: phenotype
Association: gene-phenotype associations by mapping disease genes to disease phenotypes
Measurement: association by data aggregation

Genes (59):
ADA2 ATP1A2 C4A CACNA1A CALM1 CASQ2 CDH23 CIB2 CLRN1 COCH COL3A1 EPOR ESPN FOXI1 GATA2 GCDH GJB2 GJB3 GJB6 GLA HLA-B IL10 IL12RB2 IL23R JAK2
JUP KCNA1 KCNJ10 MEFV MITF MPL MVK MYD88 MYO6 MYO7A NAGA NF2 NOD2 OTOGL PCDH15 PDGFB POLG PTPN22 PTPRQ RYR2 SH2B3 SLC26A4 STAT4 TET2 THPO
TLR4 TNFRSF1A TNXB TPK1 TRDN TYR USH1C USH1G VHL
